PMC10565042__F4
Homo sapiens, Harmonizome dataset PFOCR Pathway Figure Associations 2024

Wnt signaling pathway-related ncRNAs in the regulation of EMT, apoptosis, stemness, and CRPC formation in prostate cancer (Pathway Figure Optical Character Recognition, )

Study: PMC10565042
Link: https://pfocr.wikipathways.org/figures/PMC10565042__F4.html
Set type: pathway
Association: protein-pathway associations extracted from figures in published literature
Measurement: association by literature curation

Genes (8):
SLC39A7, CTNNB1, LEF1, APC, SFRP1, FZD2, RAB11A, CD44
